Organism: Homo sapiens
Source: Gene Ontology annotations
Aspect: biological process
Evidence codes: IMP mutant phenotype

Genes annotated directly (1):
- RTN4 (reticulon 4): involved in, IMP PMID:27353365

GO term: positive regulation of ERBB3 signaling pathway
Any process that activates or increases the frequency, rate or extent of ERBB3 signaling pathway.
Identifier: GO:1905580
Synonyms: positive regulation of ERBB3 signalling pathway; positive regulation of HER3 signaling pathway; positive regulation of receptor tyrosine-protein kinase erbB-3 signaling pathway; up regulation of ERBB3 signaling pathway; up regulation of ERBB3 signalling pathway; up regulation of HER3 signaling pathway
Parent terms: is a positive regulation of ERBB signaling pathway; is a regulation of ERBB3 signaling pathway
Regulates: positively regulates ERBB3 signaling pathway
